Organism: Homo sapiens
Source: miEAA, miRTarBase mature

microRNAs (12):
hsa-miR-362-3p, hsa-miR-8485, hsa-miR-144-3p, hsa-miR-603, hsa-miR-664a-3p, hsa-miR-5093, hsa-miR-3941, hsa-miR-101-3p, hsa-miR-329-3p, hsa-miR-572, hsa-miR-497-5p, hsa-miR-195-5p

microRNA set: WNT7A
